neuron cellular homeostasis (GO:0070050)
Rattus norvegicus, miEAA, GO Annotations indirect mature

microRNAs (2):
- rno-miR-195-5p
- rno-miR-30a-5p
